Experiment (factor, cell type, genome): USF2 MELCELLLINE MM9
Species: Mus musculus (genes given as human orthologs)
Database: ChEA3, ENCODE ChIP-seq library
Content: genes bound by the factor in one ENCODE ChIP-seq experiment

Putative targets (1819):
AARS1, AARS2, AATF, ABCA3, ABCB6, ABCC10, ABCF1, ABCG4, ABHD10, ABHD11, ABLIM3, ABO, ABRACL, ACAA2, ACAP2, ACAT1, ACBD7, ACD, ACHE, ACOT2, ACOT6, ACOX1, ACSF2, ACTG1, ACTN1,
ACY1, ADAM10, ADAR, ADCK1, ADH1A, ADHFE1, ADI1, ADIPOR1, ADNP, ADNP2, AFF4, AFG1L, AGT, AGTRAP, AHCYL2, AIMP2, AIP, AK7, AK8, AKAP10, AKAP11, AKAP8L, AKIP1, AKT1S1, ALDH1L2,
ALDH2, ALDH3A2, ALDH6A1, ALDH9A1, ALG1, ALKBH7, AMDHD2, AMMECR1L, ANAPC13, ANKFY1, ANKHD1, ANKRD10, ANKRD12, ANKRD13A, ANKRD16, ANLN, ANXA5, ANXA6, AP1G1, AP1S2, AP2M1, AP3D1, AP4M1, AP5Z1, APEX1,
APOBR, APOO, AQP8, ARAP1, ARF6, ARFGAP3, ARFGEF2, ARHGAP1, ARHGAP12, ARHGAP15, ARHGAP25, ARHGAP35, ARHGAP45, ARL15, ARL2, ARL3, ARL5B, ARL5C, ARL8B, ARMC1, ARMC9, ARMCX2, ARMCX3, ARPC5, ARRB2,
ARSA, ARSG, ASPSCR1, ASXL2, ATF1, ATF2, ATF4, ATF6B, ATF7IP, ATG10, ATG14, ATG2B, ATG3, ATG5, ATIC, ATL2, ATM, ATOSA, ATOSB, ATP13A3, ATP2B1, ATP5F1A, ATP5IF1, ATP5MC1, ATP5MG,
ATP5PB, ATP6AP1, ATP6AP2, ATP6V0B, ATP6V0C, ATP6V0D1, ATP6V0E1, ATP6V1A, ATP6V1B2, ATP6V1C1, ATP6V1D, ATP6V1E1, ATP6V1F, ATP6V1G1, ATP6V1H, ATP7A, ATPAF2, ATR, ATRAID, ATXN2, ATXN3, AVL9, AVPI1, B3GALT6, B3GAT3,
B3GNT2, B3GNT9, B9D1, BABAM2, BACH1, BAG4, BATF, BAX, BBC3, BBS9, BCAR1, BCAS2, BCAS3, BCCIP, BCDIN3D, BCL7C, BCL9, BCORL1, BCS1L, BEX3, BHLHA15, BHLHE40, BID, BLM, BLNK,
BLOC1S1, BLOC1S3, BMI1, BMP2K, BMPR2, BNIP1, BNIP3L, BNIPL, BPTF, BRAT1, BRD2, BRDT, BRF2, BRPF3, BSG, BTBD7, BTBD8, BTF3L4, C3, CACNA1F, CACUL1, CALR, CAMKK1, CAMKMT, CAMTA1,
CANX, CAP1, CAPN10, CAPN7, CASC3, CATSPERD, CBARP, CBFA2T3, CBS, CBX6, CBX8, CC2D1B, CCAR1, CCDC120, CCDC126, CCDC167, CCDC22, CCDC43, CCDC61, CCDC85B, CCDC9, CCM2, CCNH, CCNT1, CCNT2,
CCNYL1, CD151, CD164, CD46, CD7, CDIP1, CDK20, CDK4, CDK7, CDKN2C, CDKN3, CEBPZ, CENPC, CENPP, CENPQ, CEP120, CEP164, CEP290, CEP43, CEP57, CEP63, CEP83, CEP95, CERCAM, CERK,
CETN3, CFAP20, CFAP53, CFAP57, CFDP1, CFL1, CFL2, CGN, CHAC1, CHAF1A, CHAF1B, CHCHD1, CHCHD3, CHEK2, CHIT1, CHM, CHPF2, CHSY1, CIAO1, CIB1, CIMAP3, CISD2, CITED4, CLCN2, CLCN5,
CLCN6, CLCN7, CLEC10A, CLK2, CLN3, CLN5, CLN6, CLNS1A, CLPP, CLTA, CLTC, CLUH, CLYBL, CMIP, CMTR1, CNBD2, CNDP2, CNNM2, CNOT4, CNPPD1, CNPY2, CNPY3, CNTD1, COA3, COA7,
COG2, COLGALT1, COMMD10, COMMD3, COMMD4, COMMD8, COMMD9, COMTD1, COPRS, COPS7A, COPZ1, COQ10B, COQ4, COQ8A, CORO1B, CORO7, COTL1, COX5A, COXFA4L2, CPEB2, CPEB4, CPT1A, CPTP, CRAT, CREBRF,
CREG1, CRISP2, CRK, CRLF2, CRLF3, CSF2, CSGALNACT2, CSNK1G1, CSNK1G2, CSTB, CTDP1, CTNNA3, CTNNBL1, CTNS, CTSA, CTSB, CTSD, CTSL, CTXN1, CUEDC2, CUL3, CUL4A, CUL4B, CUL5, CUTA,
CWC25, CWC27, CWF19L2, CYBA, CYP20A1, CYP27A1, CYTH3, DACT3, DAPK3, DAZAP2, DBF4, DBI, DBNL, DBP, DCAF11, DCAF13, DCAF4, DCAF7, DCTN2, DCTN4, DCUN1D1, DDIT3, DDT, DDX11, DDX19B,
DDX39A, DDX39B, DDX3X, DDX5, DDX55, DENND6A, DEPDC1, DEPDC1B, DEPDC7, DERL1, DERL2, DERL3, DGKD, DHPS, DHTKD1, DHX29, DHX35, DHX40, DIP2B, DLEU2, DLG1, DMAC2, DMAC2L, DNAAF1, DNAAF19,
DNAJA3, DNAJB11, DNAJB9, DNAJC12, DNAJC13, DNAJC16, DNAJC18, DNAJC3, DNAJC8, DNPEP, DNPH1, DOCK2, DOHH, DOK4, DOLK, DOT1L, DPAGT1, DPH1, DPH2, DPH3, DPM2, DPP7, DPP8, DQX1, DRC3,
DSN1, DTWD2, DTX3, DTX3L, DTYMK, DUSP1, DUSP12, DUSP19, DUSP3, DUSP7, DVL2, DYM, DYNC1H1, DYNLT2B, DYNLT5, DYRK1A, E2F1, E2F6, EAF2, EARS2, EBNA1BP2, ECI1, ECSIT, EDEM1, EEF2,
EFTUD2, EGLN2, EGLN3, EGR2, EHHADH, EHMT2, EIF1, EIF1B, EIF2S1, EIF2S2, EIF3A, EIF3F, EIF3K, EIF4A1, EIF4B, EIF4E, EIF4EBP2, EIF4ENIF1, EIF4G1, EIF4H, EIF5A, EIF5A2, EIF5B, ELK1, ELOVL5,
EME1, EME2, EML4, ENKD1, ENO2, ENOPH1, ENOX2, ENPP5, ENTPD8, EPG5, ERBIN, ERCC6L, ERV3-1, ESPL1, ESRP2, EXO5, EXOC1, EXOSC1, EXTL2, EZR, F5, FAABTP, FADD, FADS1, FAF1,
FAHD1, FAM107B, FAM117A, FAM162A, FAM168B, FAM221B, FAM50A, FAM53A, FAM76A, FANCA, FANCB, FANCF, FARP2, FASN, FBH1, FBL, FBXL17, FBXL2, FBXL22, FBXL5, FBXO10, FBXO22, FBXO25, FBXO33, FBXO5,
FBXO7, FBXW4, FCHO2, FDPS, FDX2, FEN1, FGD3, FGFBP3, FGFRL1, FIG4, FKBP11, FKBP5, FLCN, FLII, FMR1, FN3K, FNBP1, FNIP1, FNIP2, FOXK2, FOXM1, FOXO6, FOXP4, FOXRED2, FSCN3,
FUBP3, FUCA2, FXYD5, G6PC3, GAA, GABARAP, GADD45B, GADD45G, GALK1, GALNS, GALR3, GALT, GAPDH, GAREM1, GATB, GBA1, GCAT, GCC2, GCSH, GDF3, GDF9, GDPGP1, GET3, GET4, GFOD2,
GGA2, GGNBP1, GID4, GIGYF2, GIPC1, GIT2, GLA, GLB1, GLMN, GLO1, GLRX2, GLS, GLYR1, GMFB, GNA13, GNAI2, GNB2, GNB4, GNL3, GNL3L, GNPDA1, GNPTG, GNS, GOLGA2, GOLGA3,
GOLGA7B, GOLGB1, GORASP1, GOT1, GOT2, GP1BA, GPATCH11, GPATCH3, GPR132, GPR146, GPS2, GPSM2, GPT, GPX1, GPX8, GRN, GRPEL2, GSKIP, GSTT2, GTF2A1, GTF2F1, GTF2H1, GTF2H5, GTF2IRD1, GTF2IRD2,
GTF3A, GUSB, GYG1, H2AZ1, HACD3, HACL2, HAGH, HASPIN, HCFC1R1, HCFC2, HCLS1, HDAC5, HDAC7, HDC, HDGF, HDLBP, HEATR5B, HEBP1, HECTD3, HELQ, HERC1, HERPUD2, HES2, HEXA, HEXD,
HIF1A, HIVEP1, HMGCL, HMGN1, HMGN2, HMOX1, HNRNPA3, HNRNPD, HNRNPDL, HNRNPH2, HNRNPH3, HNRNPK, HNRNPM, HOGA1, HOMEZ, HOOK2, HOXC10, HOXC4, HOXC6, HPS1, HPS3, HPS5, HRH4, HS1BP3, HS2ST1,
HSBP1, HSCB, HSD17B7, HSDL1, HSF2, HSPBAP1, HYPK, ICAM4, IDH1, IDI1, IDUA, IER3IP1, IER5, IFI27L1, IFT88, IGF1R, IGF2R, IL18, IL1R1, IL1R2, IL3RA, ILF3, IMMT, IMP4, INF2,
INSIG1, INTS11, INTS6, INTS6L, INTU, IP6K1, IPO7, IRAK1BP1, IRAK4, IRF9, IRGM, IRS2, ITPK1, JMY, JTB, KANK2, KANSL1, KANSL1L, KAT14, KAT5, KAT6A, KAT7, KBTBD2, KBTBD4, KCNE3,
KCNN1, KCTD5, KDM2B, KDM3A, KDM4B, KDM6A, KDSR, KHDRBS1, KHK, KHSRP, KIDINS220, KIF20B, KIF5B, KLC4, KLF10, KLF11, KLF3, KLF5, KLF6, KLHL22, KLHL24, KLHL28, KMT5B, KPTN, KRTCAP2,
L2HGDH, LACTB2, LAMA5, LAMP1, LAMP2, LAMTOR1, LAMTOR3, LAMTOR4, LAMTOR5, LAP3, LAPTM4A, LARP1, LATS2, LDB1, LDHA, LDLRAD3, LEMD2, LGMN, LIG3, LIN52, LIN54, LIPE, LIPN, LMBR1L, LMBRD1,
LMLN, LMNB1, LMTK2, LNPK, LONP1, LONRF1, LPIN2, LRCH4, LRFN4, LRIG2, LRP12, LRPAP1, LRPPRC, LRRC1, LRRC3, LRRC39, LRRC58, LRRC59, LRRC8A, LSM4, LST1, LY6G6F, LY96, LYPLA1, LYPLAL1,
LZTFL1, LZTS2, MAFG, MAFK, MAGT1, MAN2B1, MAN2C1, MANBAL, MANF, MAP1LC3B, MAP2K1, MAP2K2, MAP4K1, MAP4K3, MAPDA, MAPK3, MAPK8, MAPKAP1, MAPKAPK3, MAPRE1, MAPRE2, MARCHF8, MARF1, MAS1, MATR3,
MAX, MBD2, MBD5, MBD6, MBOAT1, MBTD1, MC1R, MCCC1, MCCC2, MCFD2, MCM2, MCM7, MCMBP, MCOLN1, MCRIP1, MCRIP2, MDN1, MED11, MED13, MED13L, MED28, MEF2A, MEGF9, MEPCE, METAP1,
METAP1D, METRN, METTL27, METTL3, METTL5, MEX3C, MEX3D, MFF, MFSD1, MFSD11, MGAT1, MIA2, MICU1, MID2, MIEF1, MIEF2, MIEN1, MINDY2, MINDY3, MIR148A, MIR22HG, MIR345, MIR484, MIR5100, MIR762,
MIRLET7I, MIX23, MKNK1, MLF1, MLLT1, MLLT10, MLLT3, MLX, MLXIP, MMS19, MMUT, MOB1B, MOGS, MOSPD1, MOSPD2, MPI, MPND, MPP2, MPV17, MRGPRD, MRGPRE, MRGPRF, MRM1, MRPL2, MRPL23,
MRPL27, MRPL34, MRPL36, MRPL41, MRPS18A, MRPS18B, MRPS18C, MRPS34, MRRF, MSI2, MSTO1, MT1A, MT2A, MTA1, MTARC2, MTCH1, MTCH2, MTDH, MTERF3, MTFP1, MTG1, MTHFD1, MTHFR, MTIF3, MTMR14,
MTMR2, MTREX, MTSS2, MTTP, MUL1, MUS81, MUTYH, MXD4, MXI1, MYBBP1A, MYL12A, MYO19, MYO9A, NAA30, NAA40, NAA50, NAA80, NACC1, NAGA, NAGK, NAGLU, NAGPA, NANP, NAPA, NAPEPLD,
NARF, NAT10, NCKIPSD, NDEL1, NDFIP1, NDRG3, NDUFA7, NDUFAF6, NDUFAF7, NDUFB2, NDUFS3, NDUFS7, NEAT1, NEK2, NELFCD, NEU1, NEURL2, NEURL3, NFATC3, NFKBIB, NFKBIE, NFX1, NHEJ1, NIPBL, NIT1,
NLN, NME1, NME2, NME4, NME6, NMNAT3, NMT2, NNT, NOL11, NOL6, NOL8, NOLC1, NOM1, NOP2, NPAT, NPTN, NR1D1, NR1H4, NR3C2, NR5A2, NR6A1, NRARP, NRBF2, NRDC, NRROS,
NRTN, NSD2, NSMCE1, NSMCE2, NSUN6, NT5DC3, NTMT1, NTN3, NUAK2, NUCLEOLIN, NUDCD3, NUDT5, NUDT9, NUP188, NUP37, NUP50, NUP54, NUP93, OAS2, ODAD3, ODF2, OGDHL, OGFOD2, OGFOD3, ORAI2,
ORAI3, ORC4, ORC6, OSBP2, OSBPL1A, OSBPL2, OSBPL8, OSGEP, OSTM1, OTOS, OTUD1, OTUD3, OXNAD1, OXT, P2RX4, P2RX7, PA2G4, PAFAH1B2, PAICS, PAK1IP1, PANK3, PAQR9, PARD6A, PARD6B, PARM1,
PARP11, PARP2, PARP6, PATL1, PAX9, PBDC1, PBRM1, PBXIP1, PCBP1, PCED1A, PCGF2, PCID2, PCM1, PDCD2, PDCD2L, PDCD6IP, PDE4A, PDHA1, PDIA2, PDK2, PDLIM2, PDLIM5, PDP2, PDXDC1, PDXK,
PECR, PELP1, PEPD, PER1, PES1, PET117, PEX1, PEX10, PEX6, PFDN2, PFKM, PFN1, PGAP4, PGPEP1, PGRMC2, PHB1, PHC3, PHF20, PHF20L1, PHLDA2, PHOSPHO1, PI4K2A, PI4KA, PIAS2, PIAS4,
PICALM, PIGP, PIGQ, PIGW, PIKFYVE, PIP4K2C, PIP4P1, PIP5K1A, PITRM1, PITX3, PKN1, PKN2, PKNOX1, PLA2G12A, PLA2G4A, PLA2G6, PLAUR, PLBD2, PLCG2, PLD3, PLD6, PLEKHA8, PLEKHB1, PLEKHH3, PLEKHO1,
PLIN2, PLN, PLPP7, PLSCR3, PLTP, PMF1, PMM2, PMS2, PNISR, PNPLA7, PNPO, PNRC1, POGLUT1, POLB, POLD4, POLDIP2, POLH, POLR1G, POLR2A, POLR2G, POLR2H, POLR3A, POLR3C, POLR3D, POM121,
POMP, POP1, POP7, PPA1, PPAT, PPCS, PPIB, PPIF, PPIL1, PPP1R14B, PPP1R27, PPP2R5C, PPP3R1, PPP4R3B, PPRC1, PPT1, PRCP, PRDM4, PRDX4, PRELID1, PRELID3A, PREPL, PRKAG2, PRKAR2B, PRKCD,
PRKCSH, PRMT3, PRPF3, PRPF39, PRPF40B, PRRC2C, PRSS41, PRXL2A, PSAP, PSEN1, PSEN2, PSMA4, PSMB1, PSMB10, PSMB3, PSMB9, PSMD11, PSMD9, PSME3, PSME3IP1, PTBP1, PTDSS1, PTEN, PTGES2, PTP4A2,
PTPA, PTPDC1, PTPN23, PTPRS, PUS1, PUS7L, PXT1, PYCR2, PYCR3, PYROXD1, PYURF, QDPR, QSOX2, QTGAL, QTRT1, RAB11B, RAB11FIP1, RAB11FIP3, RAB20, RAB21, RAB22A, RAB24, RAB31, RAB3GAP2, RAB3IL1,
RAB40C, RAB5A, RABEP1, RABGAP1, RABGEF1, RABGGTA, RABL3, RAD50, RAD51AP1, RAD51B, RAD9A, RAD9B, RALB, RALBP1, RALGDS, RAN, RANBP2, RAPGEF3, RARA, RBBP4, RBBP6, RBFA, RBM15, RBM15B, RBM18,
RBM19, RBM3, RBM48, RBM4B, RC3H1, RC3H2, RCAN1, RCAN3, RCBTB1, RCHY1, RDM1, RELB, RENBP, RETREG2, RFESD, RGCC, RGS14, RHEB, RHEBL1, RHNO1, RHOT2, RIDA, RINT1, RIOK2, RIPK3,
RIPOR3, RIT1, RMI1, RMND1, RMND5B, RNASEH2B, RNASEK, RNASEL, RNF10, RNF115, RNF146, RNF17, RNF181, RNF185, RNF19B, RNFT2, RNH1, RPA1, RPAP2, RPL11, RPL13A, RPL19, RPL23, RPL30, RPL34,
RPL35, RPLP1, RPP21, RPP38, RPPH1, RPS11, RPS28, RPS6KA2, RPUSD2, RPUSD4, RRAGC, RREB1, RRN3, RRP7A, RSL24D1, RSPRY1, RSU1, RTF2, RUFY1, RUNX1, RUNX3, RUSC2, RXYLT1, S100A6, SACK1G,
SAE1, SAPCD2, SAR1A, SARS1, SAYSD1, SBNO1, SC5D, SCAF1, SCAF8, SCAMP3, SCAND1, SCAP, SCAPER, SCARB2, SCARNA17, SCARNA2, SCLY, SCP2, SCYL1, SDAD1, SDE2, SDF4, SEC11C, SEC23IP, SEC24A,
SEC61A2, SEC62, SEH1L, SELENBP1, SELENOF, SELENOK, SELENOS, SELENOW, SELPLG, SEMA4B, SEMA6B, SENP8, SEPHS2, SEPTIN2, SERAC1, SERF2, SERINC4, SET, SFMBT1, SFXN2, SGO1, SGSH, SGTA, SGTB, SH2D5,
SH3PXD2B, SHF, SHMT1, SHPK, SIAH2, SIDT2, SIK3, SIRAL1, SIRT1, SIRT2, SKAP2, SLC10A3, SLC10A5, SLC12A7, SLC16A1, SLC16A13, SLC16A6, SLC17A5, SLC17A9, SLC18A1, SLC1A5, SLC20A1, SLC25A13, SLC25A14, SLC25A22,
SLC25A29, SLC25A32, SLC25A33, SLC25A36, SLC25A40, SLC25A44, SLC25A46, SLC25A5, SLC25A51, SLC26A11, SLC26A2, SLC30A5, SLC30A7, SLC33A1, SLC33A2, SLC35A5, SLC35B1, SLC35B2, SLC35B4, SLC35D1, SLC35E3, SLC35E4, SLC35F6, SLC35H1, SLC36A1,
SLC37A3, SLC38A7, SLC39A11, SLC39A8, SLC43A1, SLC46A1, SLC49A4, SLC51A, SLC52A3, SLC5A6, SLC61A1, SLC66A1, SLC68A1, SLF1, SLF2, SLMAP, SMAD2, SMAD6, SMAD7, SMARCD2, SMC3, SMCR8, SMG1, SMG6, SMIM1,
SMNDC1, SMYD4, SNAI1, SNAP29, SNAPC5, SNIP1, SNN, SNORA20, SNORA21, SNORA23, SNORD104, SNORD12, SNORD45B, SNRNP25, SNRPA, SNRPB, SNX10, SNX12, SNX13, SNX15, SNX16, SNX18, SNX2, SNX20, SNX32,
SNX8, SOCS2, SOCS5, SORD, SPCS2, SPG11, SPG21, SPHK1, SPNS1, SPPL3, SPRED1, SPRR2E, SPRYD4, SPRYD7, SRD5A3, SREK1IP1, SRFBP1, SRM, SRP68, SRR, SRSF2, SRSF3, SRSF9, SSR1, ST13,
ST3GAL1, ST3GAL5, ST6GALNAC3, STAP1, STARD4, STAT3, STC2, STIL, STK17B, STK38, STK4, STK40, STMN1, STOM, STRN, STT3A, STT3B, STUB1, STX4, STX6, STXBP1, STXBP5, SUB1, SUGT1, SUMF1,
SUMO3, SUPV3L1, SURF1, SURF2, SUV39H1, SUV39H2, SUZ12, SWAP70, SWI5, SWSAP1, SYCE2, SYNGR1, SYNJ1, SYNRG, SYT14, TADA1, TAF12, TAF1C, TAF4B, TAF6L, TAF8, TAMM41, TAP1, TAPBP, TARS1,
TASP1, TBC1D13, TBC1D15, TBC1D17, TBC1D20, TBC1D24, TBC1D25, TBC1D5, TBCCD1, TBCEL, TBK1, TBL1XR1, TBL2, TCEA2, TCEAL8, TCEAL9, TCERG1, TCN2, TDG, TDRD9, TEC, TEF, TEN1, TESK2, TET2,
TEX10, TEX2, TEX264, TFAP4, TFEB, THAP6, THOC6, THRAP3, THUMPD2, THUMPD3, TICAM1, TIGD2, TIMM44, TIMM9, TIPE2, TLE6, TLR6, TM7SF3, TMA16, TMC6, TMC8, TMCC1, TMCC3, TMCO4, TMED10,
TMED2, TMEM11, TMEM126A, TMEM126B, TMEM127, TMEM131, TMEM134, TMEM140, TMEM147, TMEM14C, TMEM169, TMEM185B, TMEM186, TMEM192, TMEM256, TMEM258, TMEM40, TMEM82, TMEM86A, TMEM8B, TMEM9, TMEM97, TMF1, TMOD4, TMPPE,
TMUB1, TNFAIP3, TNK2, TNPO1, TNPO2, TNRC6C, TOE1, TOGARAM1, TOM1, TOM1L1, TOM1L2, TOMM34, TOP1MT, TOP3A, TOPORS, TPCN2, TPI1, TPP1, TPP2, TPRKB, TPST2, TPT1, TRAF2, TRAPPC2L, TRAPPC6A,
TRAPPC8, TREML2, TRIM16, TRIM25, TRIM37, TRIM45, TRIM46, TRIM65, TRIOBP, TRIP4, TRMT1, TRMT10A, TRPM7, TRUB2, TSC1, TSEN54, TSLIG1, TSPO2, TSPOAP1, TSPYL1, TSR2, TSR3, TTC21A, TTC3, TTC7A,
TTK, TTLL11, TTLL5, TUBB3, TUG1, TULP4, TVP23B, TXLNA, TXLNG, TXNDC9, TYMS, U2AF1L4, U2AF2, U2SURP, UAP1, UAP1L1, UBALD1, UBAP2, UBAP2L, UBE2B, UBE2F, UBE2I, UBE2Q1, UBE4B, UBFD1,
UBN1, UBTD1, UBXN1, UBXN4, UBXN6, UFSP1, UNC93B1, UPF1, UQCC2, UQCC5, UQCRQ, URGCP, UROD, UROS, USF2, USO1, USP27X, USP28, USP31, USP32, USP36, USP38, USP9X, UTP14A, UTP18,
UTP20, UTY, UVRAG, VAC14, VAPA, VDAC2, VEGFB, VGF, VMA12, VMA21, VMA22, VPS11, VPS16, VPS18, VPS26A, VPS26C, VPS33A, VPS35, VPS37B, VPS37C, VPS41, VPS4A, VPS50, VPS8, WARS2,
WBP2, WDFY1, WDR19, WDR4, WDR62, WDR7, WDR77, WDR81, WDSUB1, WEE1, WIPF2, WIPI1, WRAP53, WSB1, WSB2, WWP2, XKR9, XPNPEP1, XPNPEP3, XPO5, XPOT, XRN2, XRRA1, XTBD1, XYLB,
YAF2, YBX1, YBX2, YEATS4, YIPF2, YOD1, YPEL2, YPEL5, YTHDF1, YWHAB, ZBED6, ZBTB1, ZBTB12, ZBTB18, ZBTB2, ZBTB21, ZBTB22, ZBTB24, ZBTB25, ZBTB26, ZBTB40, ZC2HC1C, ZC3H11A, ZC3H13, ZC3H15,
ZCCHC7, ZDHHC1, ZFHX2, ZFP62, ZFR, ZFR2, ZFYVE26, ZMYM3, ZMYND12, ZNF292, ZNF318, ZNRF1, ZNRF2, ZNRF3, ZPBP, ZRANB2, ZSWIM4, ZYX, ZZZ3
